Organism: Mus musculus
Source: miEAA, NPInter mature

microRNAs (1):
mmu-miR-294-3p

microRNA set: Ehbp1
